Phenotype: Recurrent upper and lower respiratory tract infections
Species: Homo sapiens
Database: Human Phenotype Ontology gene annotations
Description: Increased susceptibility to upper and lower respiratory tract infections as manifested by recurrent episodes of upper and lower respiratory tract infections.
Identifier: HP:0200117
Parent terms: is a Recurrent lower respiratory tract infections; is a Recurrent upper respiratory tract infections

Genes with this phenotype in their diseases (13):
- UNG (uracil DNA glycosylase): hyper-IgM syndrome type 5 (OMIM:608106, 1/3)
- GLI3 (GLI family zinc finger 3): Pallister-Hall syndrome (ORPHA:672, frequent)
- USP9X (ubiquitin specific peptidase 9 X-linked): X-linked female restricted facial dysmorphism-short stature-choanal atresia-intellectual disability (ORPHA:480880, occasional)
- RAG1 (recombination activating 1): T-B-NK+  severe combined immunodeficiency due to complete RAG1/2 deficiency (ORPHA:331206, frequent)
- SCNN1A (sodium channel epithelial 1 subunit alpha): Generalized pseudohypoaldosteronism type 1 (ORPHA:171876, frequent)
- SCNN1B (sodium channel epithelial 1 subunit beta): Generalized pseudohypoaldosteronism type 1 (ORPHA:171876, frequent)
- MGAT2 (alpha-1,6-mannosyl-glycoprotein 2-beta-N-acetylglucosaminyltransferase): MGAT2-CDG (ORPHA:79329, occasional)
- ZAP70 (zeta chain of T cell receptor associated protein kinase 70): Combined immunodeficiency due to ZAP70 deficiency (ORPHA:911, frequent)
- MDFIC (MyoD family inhibitor domain containing): lymphatic malformation 12 (OMIM:620014, 1/5)
- AICDA (activation induced cytidine deaminase): hyper-IgM syndrome type 2 (OMIM:605258)
- RAG2 (recombination activating 2): T-B-NK+  severe combined immunodeficiency due to complete RAG1/2 deficiency (ORPHA:331206, frequent)
- SCNN1G (sodium channel epithelial 1 subunit gamma): Generalized pseudohypoaldosteronism type 1 (ORPHA:171876, frequent)
- DCLRE1C (DNA cross-link repair 1C): T-B-NK+ severe combined immunodeficiency due to DCLRE1C deficiency (ORPHA:275, frequent)
